Organism: Rattus norvegicus
Source: Gene Ontology annotations
Aspect: biological process
Evidence codes: IEA electronic annotation; ISO sequence orthology; ISS sequence or structural similarity

Genes annotated directly (3):
- Hmgb1 (high mobility group box 1): involved in, ISO
- Pja2 (praja ring finger ubiquitin ligase 2): involved in, ISS; IEA; ISO
- Tirap (TIR domain containing adaptor protein): involved in, ISO

Genes annotated directly: involved in, IEA; ISO (4):
Cyba, Tlr1, F2rl1, Mfhas1

GO term: positive regulation of toll-like receptor 2 signaling pathway
Any process that activates or increases the frequency, rate, or extent of toll-like receptor 2 signaling pathway.
Identifier: GO:0034137
Synonyms: positive regulation of TLR2 signaling pathway; positive regulation of toll-like receptor 2 signalling pathway
Parent terms: is a regulation of toll-like receptor 2 signaling pathway; is a positive regulation of pattern recognition receptor signaling pathway
Regulates: positively regulates toll-like receptor 2 signaling pathway
